Organism: Homo sapiens
Source: Enrichr library Rare Diseases GeneRIF ARCHS4 Predictions
Set type: genes associated with a disease
Resource: https://www.ncbi.nlm.nih.gov/gene/about-generif

Genes (200):
AC005014.5, ACVR1B, ADGRL1, ADGRL3, AFDN, AGAP1, AGPAT4, AKAP6, AKT3, ALDOC, ALMS1, ANK2, ANK3, ANKRD13B, APLP1, ARHGAP21, ARHGAP26, ARHGAP35, ARHGEF12, ARHGEF9, ATP8A1, ATP9A, B3GALT6, B4GALNT4, BASP1,
BLTP1, BRSK2, CA8, CACNA1B, CACNA2D1, CACNG7, CADM2, CDK14, CDK5R1, CELF3, CELSR2, CELSR3, CEP170, CHD4, CHD5, CHRNA3, CLASP2, CLCN4, CLEC16A, CLIP3, CNTN3, COX20P1, CPEB3, CSNK1E, CTNNA2,
CTNND2, CYP2G1P, DCLK1, DDX17, DISP3, DLG2, DNAJC6, DNER, DNM3, DOCK3, DPP6, DPYSL3, DPYSL4, DYNC1H1, DYNLL2, EFNB3, ELAVL3, ELAVL4, ELMOD1, EPB41, FAM168A, FRY, FZD3, GABBR2, GABRA1,
GABRG2, GDI1, GNAO1, GNB1, GNG13, GOLGA5P1, GPM6A, GPRIN1, GRID2, GTF2IP1, HECTD4, IGSF3, ITPR1, KALRN, KAT6A, KAT7, KCNIP4, KCTD8, KIAA0408, KIAA1549, KIDINS220, KIF1A, KIF1B, KIF3A, KIF3C,
KIF5C, KLHL1, KPNA5, L1CAM, L3MBTL4, LHFPL4, LSAMP, MACF1, MAP2, MAP6, MAPT, MDGA1, MTCL2, MYT1L, NALF1, NCAM1, NDRG4, NEO1, NFASC, NHLH1, NOS1AP, NRXN1, NSG2, ONECUT2, PAFAH1B1,
PANK3, PCBP4, PCDH10, PCP2, PCP4, PHF2, PLPPR4, POU3F2, PPFIA2, PPFIA3, PPM1L, PPP3R1, PRKCG, PRRC2A, PRRC2B, PSD2, PSD3, PTPRS, PVALB, RERE, RGS8, RIMS3, RNF146, RP1-59B16.1, RP11-471G13.2,
RP3-403A15.5, RTN4, SBK1, SCN2A, SCRN1, SENP7, SEPTIN3, SHC2, SIPA1L2, SLC2A3P2, SLC4A5, SMCHD1, SNAPC3, SNN, SOCS7, SORL1, SPATA20P1, SPINK9, SPON1, SPTAN1, SPTBN2, SRRM3, SRRM4, STOX2, SV2A,
SYT1, SYT11, TBC1D8B, TBR1, TCF20, TCL1A, TMEM59L, TNPO2, TOP2B, TRIM2, TRIM7, TRPC3, TTLL7, WDFY3, WNK1, YLPM1, YWHAG, ZBTB18, ZBTB20, ZCCHC14, ZNF385D, ZNF445, ZNF532, ZNF704, ZSWIM6

Gene list: Restless legs syndrome susceptibility to 4
